# positive regulation of stress fiber assembly (GO:0051496)

Organism: Mus musculus
Source: miEAA, GO Annotations indirect mature

microRNAs (135):
mmu-let-7a-5p, mmu-let-7b-5p, mmu-let-7c-5p, mmu-let-7d-5p, mmu-let-7e-5p, mmu-let-7f-5p, mmu-let-7g-5p, mmu-let-7i-5p, mmu-miR-105, mmu-miR-1187, mmu-miR-1199-5p, mmu-miR-122-5p, mmu-miR-124-3p, mmu-miR-1251-5p, mmu-miR-125b-2-3p, mmu-miR-1298-5p, mmu-miR-133a-3p, mmu-miR-134-5p, mmu-miR-136-5p, mmu-miR-138-5p, mmu-miR-140-5p, mmu-miR-142a-5p, mmu-miR-149-5p, mmu-miR-154-5p, mmu-miR-155-5p,
mmu-miR-15a-5p, mmu-miR-17-5p, mmu-miR-181a-5p, mmu-miR-181b-5p, mmu-miR-181c-5p, mmu-miR-181d-5p, mmu-miR-185-5p, mmu-miR-188-5p, mmu-miR-1894-5p, mmu-miR-1902, mmu-miR-1927, mmu-miR-1942, mmu-miR-1943-5p, mmu-miR-1958, mmu-miR-1961, mmu-miR-1983, mmu-miR-199a-5p, mmu-miR-1a-3p, mmu-miR-200a-3p, mmu-miR-200b-3p, mmu-miR-200c-3p, mmu-miR-202-3p, mmu-miR-214-3p, mmu-miR-2183, mmu-miR-224-5p,
mmu-miR-23b-3p, mmu-miR-23b-5p, mmu-miR-24-3p, mmu-miR-26a-1-3p, mmu-miR-26a-5p, mmu-miR-27a-3p, mmu-miR-27b-3p, mmu-miR-290a-3p, mmu-miR-292a-3p, mmu-miR-296-3p, mmu-miR-297a-5p, mmu-miR-29b-3p, mmu-miR-301b-3p, mmu-miR-3062-5p, mmu-miR-3072-3p, mmu-miR-3074-1-3p, mmu-miR-30e-5p, mmu-miR-31-5p, mmu-miR-324-3p, mmu-miR-329-3p, mmu-miR-330-5p, mmu-miR-340-5p, mmu-miR-342-3p, mmu-miR-343, mmu-miR-344d-3p,
mmu-miR-344e-3p, mmu-miR-344f-3p, mmu-miR-345-3p, mmu-miR-3473a, mmu-miR-3473c, mmu-miR-34b-5p, mmu-miR-362-3p, mmu-miR-362-5p, mmu-miR-369-3p, mmu-miR-370-3p, mmu-miR-374b-5p, mmu-miR-377-3p, mmu-miR-410-3p, mmu-miR-412-3p, mmu-miR-425-5p, mmu-miR-429-3p, mmu-miR-451a, mmu-miR-452-5p, mmu-miR-463-3p, mmu-miR-463-5p, mmu-miR-466a-5p, mmu-miR-466d-5p, mmu-miR-466e-5p, mmu-miR-466f-3p, mmu-miR-466f-5p,
mmu-miR-466i-3p, mmu-miR-466i-5p, mmu-miR-466k, mmu-miR-466l-5p, mmu-miR-466m-3p, mmu-miR-466n-3p, mmu-miR-466o-3p, mmu-miR-466p-5p, mmu-miR-466q, mmu-miR-467a-5p, mmu-miR-467f, mmu-miR-5098, mmu-miR-511-3p, mmu-miR-5116, mmu-miR-541-5p, mmu-miR-582-5p, mmu-miR-666-3p, mmu-miR-669a-3-3p, mmu-miR-669a-3p, mmu-miR-669c-3p, mmu-miR-669e-3p, mmu-miR-669f-3p, mmu-miR-669o-3p, mmu-miR-703, mmu-miR-741-3p,
mmu-miR-743a-3p, mmu-miR-743b-3p, mmu-miR-7a-1-3p, mmu-miR-7a-2-3p, mmu-miR-7b-5p, mmu-miR-881-3p, mmu-miR-882, mmu-miR-9-5p, mmu-miR-98-5p, mmu-miR-99b-5p
